Organism: Homo sapiens
Source: Harmonizome dataset GeneRIF Biological Term Annotations
Set type: biological term
Association: gene-biological term associations from literature-supported statements describing functions of genes
Measurement: association by literature curation

Genes (15):
- ITGB3 (integrin subunit beta 3)
- TGM1 (transglutaminase 1)
- IL36RN (interleukin 36 receptor antagonist)
- EDNRB (endothelin receptor type B)
- TGM3 (transglutaminase 3)
- IGHA1 (immunoglobulin heavy constant alpha 1)
- SELE (selectin E)
- ITGB4 (integrin subunit beta 4)
- IL17A (interleukin 17A)
- MYO9B (myosin IXB)
- TGM6 (transglutaminase 6)
- ITGB1 (integrin subunit beta 1)
- SELL (selectin L)
- TGM2 (transglutaminase 2)
- CRH (corticotropin releasing hormone)

Gene list: herpetiformis
